Organism: Rattus norvegicus (genes given as human orthologs)
Source: Harmonizome dataset MoTrPAC Rat Endurance Exercise Training
Set type: tissue sample
Association: gene-tissue sample association by differential expression of gene across tissue samples
Measurement: gene expression by RNA-seq

High expression (60):
TTLL11, APOD, KCNIP3, C2CD4C, TRPM5, XPO7, TSPAN11, BSDC1, ANKRD34A, SLC8A3, CNTN2, NOS1, HOMER1, CELSR3, RIMBP2, PTPRH, DCLK3, MAL2, FECH, TMCC2, CKAP5, TFDP2, TRAK2, CRYBG2, YOD1,
CRYZ, CPOX, RANBP10, KPNA6, SH3YL1, PHLPP2, SLC25A39, UBE2O, CCDC73, HCFC1, HTR2B, FHDC1, CCT8L2, PLEK2, ATOSB, AK5, RAD23A, USP32, SPECC1, CCDC3, RAD21, FIBIN, RNF10, CSGALNACT1, NFIX,
GABBR2, SLC6A9, CHADL, MTBP, HOXA6, PLEKHB1, PRDX2, CATSPERE, ABCB10, FZR1

Low expression (69):
- MAP7D3 (MAP7 domain containing 3)
- TOMM20 (translocase of outer mitochondrial membrane 20)
- XKR6 (XK related 6)
- GAL3ST3 (galactose-3-O-sulfotransferase 3)
- FAM227A (family with sequence similarity 227 member A)
- ENTREP2 (endosomal transmembrane epsin interactor 2)
- HSPA1L (heat shock protein family A (Hsp70) member 1 like)
- GJD3 (gap junction protein delta 3)
- ODAD4 (outer dynein arm docking complex subunit 4)
- MSX2 (msh homeobox 2)
- CRPPA (CDP-L-ribitol pyrophosphorylase A)
- FAM131B (family with sequence similarity 131 member B)
- SCN2A (sodium voltage-gated channel alpha subunit 2)
- UBXN1 (UBX domain protein 1)
- SGCD (sarcoglycan delta)
- FHIP1A (FHF complex subunit HOOK interacting protein 1A)
- FTCD (formimidoyltransferase cyclodeaminase)
- RIMS2 (regulating synaptic membrane exocytosis 2)
- VSTM5 (V-set and transmembrane domain containing 5)
- SUSD4 (sushi domain containing 4)
- MORN3 (MORN repeat containing 3)
- OCIAD2 (OCIA domain containing 2)
- FAT3 (FAT atypical cadherin 3)
- RDH14 (retinol dehydrogenase 14)
- SYBU (syntabulin)
- HRCT1 (histidine rich carboxyl terminus 1)
- MGAM (maltase-glucoamylase)
- SAFB (scaffold attachment factor B)
- ISOC1 (isochorismatase domain containing 1)
- FAIM2 (Fas apoptotic inhibitory molecule 2)
- SLCO4C1 (solute carrier organic anion transporter family member 4C1)
- CDNF (cerebral dopamine neurotrophic factor)
- ALOX5 (arachidonate 5-lipoxygenase)
- PRKN (parkin RBR E3 ubiquitin protein ligase)
- LEO1 (LEO1 component of Paf1/RNA polymerase II complex)
- HEATR4 (HEAT repeat containing 4)
- GATA5 (GATA binding protein 5)
- C6 (complement C6)
- DDX46 (DEAD-box helicase 46)
- XPA (XPA, DNA damage recognition and repair factor)
- STX4 (syntaxin 4)
- GCKR (glucokinase regulator)
- TMEM178A (transmembrane protein 178A)
- RUNDC3B (RUN domain containing 3B)
- TRPM8 (transient receptor potential cation channel subfamily M member 8)
- EIF6 (eukaryotic translation initiation factor 6)
- ZNHIT6 (zinc finger HIT-type containing 6)
- KRT12 (keratin 12)
- NUDC (nuclear distribution C, dynein complex regulator)
- RBM17 (RNA binding motif protein 17)
- CCDC149 (coiled-coil domain containing 149)
- LZTS3 (leucine zipper tumor suppressor family member 3)
- RBFOX2 (RNA binding fox-1 homolog 2)
- MAP10 (microtubule associated protein 10)
- RPL21 (ribosomal protein L21)
- CBLN2 (cerebellin 2 precursor)
- ENOX1 (ecto-NOX disulfide-thiol exchanger 1)
- OTUD7A (OTU deubiquitinase 7A)
- ZFYVE9 (zinc finger FYVE-type containing 9)
- HNRNPH3 (heterogeneous nuclear ribonucleoprotein H3)
- EIF5B (eukaryotic translation initiation factor 5B)
- SART1 (spliceosome associated factor 1, recruiter of U4/U6.U5 tri-snRNP)
- RTCA (RNA 3'-terminal phosphate cyclase)
- SPA17 (sperm autoantigenic protein 17)
- SYT5 (synaptotagmin 5)
- GPR173 (G protein-coupled receptor 173)
- ITGB1BP1 (integrin subunit beta 1 binding protein 1)
- TDP2 (tyrosyl-DNA phosphodiesterase 2)
- ENO4 (enolase 4)

Set: t62-spleen_male_2w
rat tissue sample identified by [tissue]_[sex]_[age in weeks] (Molecular Transducers of Physical Activity Consortium)
